Organism: Rattus norvegicus
Source: miEAA, GO Annotations indirect mature

microRNAs (2):
rno-miR-139-5p, rno-miR-9a-5p

microRNA set: non-motile cilium (GO:0097730)
